camera-type eye morphogenesis (GO:0048593)
Danio rerio, FishEnrichr library GO Biological Process 2018

Set type: genes annotated to a Gene Ontology biological process

Genes (19):
aldh1a2, ccnd1, cdh4, hsp70, ift122, lama1, lum, pax2a, pim1, pitx2, rax, six3b, six7, smarca4a, sox11a, sox11b, tcf7l1a, znf503, znf703
